Organism: Homo sapiens
Source: TFLink, small-scale evidence

Targets (48):
- ALB (albumin): chromatin immunoprecipitation assay, inferred by curator [GTRD, TRED]; PMID 27924024, 17202159
- DUSP1 (dual specificity phosphatase 1): chromatin immunoprecipitation assay, inferred by curator [GTRD, TRRUST]; PMID 29087512, 22020934, 27924024
- TGFA (transforming growth factor alpha): chromatin immunoprecipitation assay, inferred by curator [GTRD, TRED]; PMID 27924024, 17202159
- ESR1 (estrogen receptor 1): chromatin immunoprecipitation assay, inferred by curator [GTRD, HTRI, ReMap, TRRUST]; PMID 12554765, 12446585, 29126285, 19147702, 10894148, 16982776 and 4 more
- MYC (MYC proto-oncogene, bHLH transcription factor): chromatin immunoprecipitation assay, inferred by curator [FANTOM4_via_DoRothEA, GTRD, IntAct_via_DoRothEA, TRED, TRRUST]; PMID 22892083, 24234451, 9408078, 20211142, 27924024, 22396492 and 2 more
- CHGA (chromogranin A): chromatin immunoprecipitation assay, inferred by curator [GTRD, TRED]; PMID 27924024, 17202159
- EGF (epidermal growth factor): chromatin immunoprecipitation assay, inferred by curator [GTRD, TRED]; PMID 27924024, 17202159
- RELA (RELA proto-oncogene, NF-kB subunit): chromatin immunoprecipitation assay, inferred by curator [GTRD, TRRUST]; PMID 29087512, 27924024, 8626413
- KLKB1 (kallikrein B1): chromatin immunoprecipitation assay, inferred by curator [GTRD, TRRUST]; PMID 9052414, 29087512, 27924024
- BCL2L1 (BCL2 like 1): chromatin immunoprecipitation assay, inferred by curator [GTRD, TRED]; PMID 27924024, 17202159
- BCL2 (BCL2 apoptosis regulator): chromatin immunoprecipitation assay, electrophoretic mobility shift assay, inferred by curator [GTRD, HTRI, TRRUST]; PMID 9306964, 17785366, 27924024, 29087512, 22900683
- ERBB2 (erb-b2 receptor tyrosine kinase 2): chromatin immunoprecipitation assay, inferred by curator [GTRD, TRRUST]; PMID 29087512, 27924024, 18483177
- IGFBP1 (insulin like growth factor binding protein 1): chromatin immunoprecipitation assay, inferred by curator [GTRD, TRED, TRRUST]; PMID 11117526, 15987820, 27924024, 17202159, 29087512
- PAEP (progestagen associated endometrial protein): chromatin immunoprecipitation assay, inferred by curator [GTRD, TRED]; PMID 27924024, 17202159
- IL10 (interleukin 10): chromatin immunoprecipitation assay, inferred by curator [GTRD, ReMap, TRRUST]; PMID 29087512, 29126285, 27924024, 18685848
- OAT (ornithine aminotransferase): chromatin immunoprecipitation assay, inferred by curator [GTRD, ReMap, TRED]; PMID 29126285, 27924024, 17202159
- FOXP3 (forkhead box P3): chromatin immunoprecipitation assay, inferred by curator [GTRD, TRRUST]; PMID 29087512, 27924024, 18685848
- PTGS2 (prostaglandin-endoperoxide synthase 2): chromatin immunoprecipitation assay, inferred by curator [GTRD, TRRUST]; PMID 29087512, 27924024, 18483177
- ABCG2 (ATP binding cassette subfamily G member 2 (JR blood group)): chromatin immunoprecipitation assay, inferred by curator [GTRD, TRRUST]; PMID 22348324, 29087512, 27924024
- PLD1 (phospholipase D1): chromatin immunoprecipitation assay, inferred by curator [GTRD, ReMap, TRRUST]; PMID 27924024, 29087512, 29126285, 21284604
- RLN1 (relaxin 1): chromatin immunoprecipitation assay, electrophoretic mobility shift assay, inferred by curator [GTRD, HTRI, TRRUST]; PMID 29087512, 22900683, 15149733, 27924024
- VEGFA (vascular endothelial growth factor A): chromatin immunoprecipitation assay, inferred by curator [GTRD, TRED, TRRUST]; PMID 17202159, 29087512, 22542550, 27924024
- OVGP1 (oviductal glycoprotein 1): chromatin immunoprecipitation assay, inferred by curator [GTRD, TRED]; PMID 27924024, 17202159
- KLK3 (kallikrein related peptidase 3): chromatin immunoprecipitation assay, inferred by curator [GTRD, TRED, TRRUST]; PMID 17202159, 9052414, 29087512, 27924024
- KLK4 (kallikrein related peptidase 4): chromatin immunoprecipitation assay, inferred by curator [GTRD, TRRUST]; PMID 19147544, 29087512, 27924024
- SCGB1A1 (secretoglobin family 1A member 1): inferred by curator [TRED]; PMID 17202159
- RLN2 (relaxin 2): chromatin immunoprecipitation assay, electrophoretic mobility shift assay, inferred by curator [GTRD, HTRI, TRRUST]; PMID 29087512, 22900683, 15149733, 27924024
- BAG1 (BAG cochaperone 1): chromatin immunoprecipitation assay, inferred by curator [GTRD, TRED]; PMID 27924024, 17202159
- CCND1 (cyclin D1): chromatin immunoprecipitation assay, inferred by curator [GTRD, IntAct_via_DoRothEA, TRRUST]; PMID 22892083, 20876300, 24234451, 27924024, 22396492, 29087512 and 1 more
- CGA (glycoprotein hormones, alpha polypeptide): inferred by curator [TRED]; PMID 17202159
- IRS2 (insulin receptor substrate 2): chromatin immunoprecipitation assay, inferred by curator [GTRD, TRRUST]; PMID 29087512, 27924024, 14534541
- HLTF (helicase like transcription factor): chromatin immunoprecipitation assay, inferred by curator [GTRD, TRED, TRRUST]; PMID 12890680, 17202159, 29087512, 27924024
- YWHAQ (tyrosine 3-monooxygenase/tryptophan 5-monooxygenase activation protein theta): chromatin immunoprecipitation assay, inferred by curator [GTRD, TRRUST]; PMID 22329840, 29087512, 27924024
- JUN (Jun proto-oncogene, AP-1 transcription factor subunit): chromatin immunoprecipitation assay, inferred by curator [GTRD, ReMap, TRED]; PMID 29126285, 27924024, 17202159
- CYP19A1 (cytochrome P450 family 19 subfamily A member 1): chromatin immunoprecipitation assay, inferred by curator [GTRD, TRRUST]; PMID 29087512, 27924024, 18483177
- PFKFB3 (6-phosphofructo-2-kinase/fructose-2,6-biphosphatase 3): chromatin immunoprecipitation assay, inferred by curator [GTRD, ReMap, TRED]; PMID 29126285, 27924024, 17202159
- ITGA6 (integrin subunit alpha 6): chromatin immunoprecipitation assay, inferred by curator [GTRD, TRED]; PMID 27924024, 17202159
- MYB (MYB proto-oncogene, transcription factor): chromatin immunoprecipitation assay, inferred by curator [GTRD, TRED]; PMID 27924024, 17202159
- PROS1 (protein S): chromatin immunoprecipitation assay, electrophoretic mobility shift assay, inferred by curator [GTRD, HTRI]; PMID 27924024, 22900683, 17958742
- ATP1B1 (ATPase Na+/K+ transporting subunit beta 1): chromatin immunoprecipitation assay, inferred by curator [GTRD, ReMap, TRRUST]; PMID 29087512, 22330642, 29126285, 27924024
- EGFR (epidermal growth factor receptor): chromatin immunoprecipitation assay, inferred by curator [GTRD, ReMap, TRRUST]; PMID 29126285, 29087512, 22542550, 27924024
- IHH (Indian hedgehog signaling molecule): chromatin immunoprecipitation assay, inferred by curator [GTRD, TRED]; PMID 27924024, 17202159
- HSD17B2 (hydroxysteroid 17-beta dehydrogenase 2): chromatin immunoprecipitation assay, inferred by curator [GTRD, TRED]; PMID 27924024, 17202159
- IFNB1 (interferon beta 1): inferred by curator [TRED]; PMID 17202159
- REN (renin): chromatin immunoprecipitation assay, inferred by curator [GTRD, TRED]; PMID 27924024, 17202159
- E2F1 (E2F transcription factor 1): chromatin immunoprecipitation assay, inferred by curator [GTRD, TRRUST]; PMID 20123965, 29087512, 27924024
- NOL3 (nucleolar protein 3): chromatin immunoprecipitation assay, inferred by curator [GTRD, TRED]; PMID 27924024, 17202159
- CDKN1A (cyclin dependent kinase inhibitor 1A): chromatin immunoprecipitation assay, inferred by curator [GTRD, IntAct_via_DoRothEA]; PMID 21184768, 27924024, 24234451

Transcription factor: PGR (progesterone receptor)
